Disease: HERMANSKY-PUDLAK SYNDROME 5
Species: Homo sapiens
Database: DisGeNET, all sources
UMLS: C3888004
Class: Disease or Syndrome

Score 0.3 or more (1):
HPS5

Score below 0.1, mostly text-mined (5):
- ATIC (5-aminoimidazole-4-carboxamide ribonucleotide formyltransferase/IMP cyclohydrolase)
- PRKAA1 (protein kinase AMP-activated catalytic subunit alpha 1)
- PRKAA2 (protein kinase AMP-activated catalytic subunit alpha 2)
- PRKAB1 (protein kinase AMP-activated non-catalytic subunit beta 1)
- SAA1 (serum amyloid A1)
